Organism: Macaca mulatta
Source: Gene Ontology annotations
Aspect: biological process
Evidence codes: IEA electronic annotation

Genes annotated directly: involved in, IEA (4):
RACGAP1, EML1, PLXNB2, KCNA1

Further genes annotated to more specific terms (8):
- AKNA (AT-hook transcription factor)
- ARHGEF2 (Rho/Rac guanine nucleotide exchange factor 2)
- DCT (dopachrome tautomerase)
- DOCK7 (dedicator of cytokinesis 7)
- NUMB (NUMB endocytic adaptor protein)
- NUMBL (NUMB like endocytic adaptor protein)
- SOX5 (SRY-box transcription factor 5)
- TEAD3 (TEA domain transcription factor 3)

GO term: neuroblast proliferation
The expansion of a neuroblast population by cell division. A neuroblast is any cell that will divide and give rise to a neuron.
Identifier: GO:0007405
Parent terms: is a neural precursor cell proliferation; part of generation of neurons
Child terms with annotated genes: neuroblast division (8)
